# m7G(5')pppN diphosphatase complex

Organism: Canis lupus familiaris
Source: Gene Ontology annotations
Aspect: cellular component
Evidence codes: IEA electronic annotation

A homodimeric protein complex that catalyzes the reaction: 7-methylguanosine-5'-triphospho-5'-pholynucleotide + H20 = 7-methylguanosine-5'-phosphate + polynucleotide.

Genes annotated directly (1):
- DCPS (decapping enzyme, scavenger): part of, IEA

Identifier: GO:0106095
Synonyms: 7-methylguanosine-5'-triphospho-5'-polynucleotide 7-methylguanosine-5'-phosphohydrolase enzyme; DCS1 decapping scavenger complex; M(7)G(5')pppN pyrophosphatase enzyme; m7G(5')pppN diphosphatase enzyme; m7G(5')pppN pyrophosphatase enzyme
Parent terms: is a phosphatase complex
